# V6R.a nucleus

Organism: Caenorhabditis elegans
Source: WormBase anatomy annotations

nucleus of pedigree V6R.a

Genes expressed here (1):
- pop-1 (Protein pop-1): WBPaper00004579

Identifier: WBbt:0003161
Parent terms: is a nucleus; is a Nucleus; part of hyp7; part of hyp7; part of hyp7 syncytium male; part of hyp7 syncytium hermaphrodite
